Organism: Xenopus laevis
Source: Gene Ontology annotations
Aspect: molecular function
Evidence codes: IEA electronic annotation

Genes annotated directly (1):
- scara5.S: enables, IEA

GO term: ferritin receptor activity
Combining with ferritin, and delivering ferritin into the cell via endocytosis.
Identifier: GO:0070287
Synonyms: ferritin complex receptor activity
Parent terms: is a cargo receptor activity
